primary coenzyme Q10 deficiency 3
Homo sapiens, Rat Genome Database disease ontology annotations

A primary coenzyme Q10 deficiency that has material basis in an autosomal recessive mutation of the PDSS2 gene on chromosome 6q21.

Identifier: DOID:0070240
Synonyms: COQ10D3; PDSS2-related condition
Parent terms: is a coenzyme Q10 deficiency disease
Evidence codes: IAGP association of genotype and phenotype

Genes annotated directly (1):
- PDSS2 (decaprenyl diphosphate synthase subunit 2): IAGP from OMIM; IAGP from ClinVar PMID:17186472; IAGP from ClinVar PMID:17374725; 2 more
